Organism: Homo sapiens
Source: DISEASES (Jensen lab), knowledge channel; confidence from 1 to 5

Genes annotated directly: confidence 5, MedlinePlus (8):
CHN1 TUBB2B TUBB3 KIF21A OPA3 FRMD7 PHOX2A MAFB

Genes annotated directly: confidence 4, UniProtKB-KW (9):
- MT-CO3 (mitochondrially encoded cytochrome c oxidase III)
- MT-CYB (mitochondrially encoded cytochrome b)
- PRICKLE3 (prickle planar cell polarity protein 3)
- MT-ND5 (mitochondrially encoded NADH dehydrogenase 5)
- MT-ATP6 (mitochondrially encoded ATP synthase 6)
- DNAJC30 (DnaJ heat shock protein family (Hsp40) member C30)
- MT-ND2 (mitochondrially encoded NADH dehydrogenase 2)
- MT-CO1 (mitochondrially encoded cytochrome c oxidase I)
- NDUFS2 (NADH:ubiquinone oxidoreductase core subunit S2)

Genes annotated directly: confidence 5, MedlinePlus | confidence 4, UniProtKB-KW (4):
MT-ND1, MT-ND4, MT-ND4L, MT-ND6

Term: ICD10:G52
